Organism: Mus musculus
Source: MSigDB 2026.2.Mm, GO molecular function

Members (20):
Pyroxd1, Nox1, Txnrd1, Ncf1, Cyb5r4, Nox4, Aifm1, Kmo, Fmo5, Gm4846, Cyba, Mical2, Mical1, Cybb, Duox1, Duox2, Nox3, Fmo9, Ncf2, Nos3

Gene list: GOMF_OXIDOREDUCTASE_ACTIVITY_ACTING_ON_NAD_P_H_OXYGEN_AS_ACCEPTOR
oxidoreductase activity, acting on NAD(P)H, oxygen as acceptor
Exact source: GO:0050664
